# FOXN3 (forkhead box N3)

Organism: Homo sapiens
Source: ChEA3 tissue library, urinary
Content: genes co-expressed with the factor in samples of this tissue

Co-expressed genes (300):
UBE2L2, SEPTIN7P6, SIGLEC17P, AL365273.1, RP3-370M22.8, SSPN, RAB44, CADM3, ROCK1, BCORP1, PIK3R6, ZNF831, RPL23AP1, PDXDC2P, RRN3P2, RP11-741G21.1, CCDC150P1, SHISA6, HMGN2P35, NFATC3, KIZ, TRGV4, OR8T1P, SERTM2, RP11-403I13.4,
FBXL22, SVIL2P, RP11-248C1.3, RP11-433C9.3, AKAP13, KLRC4-KLRK1, HNRNPA1P76, OR7E12P, CSPG4P5, KHDRBS2, RP11-15B24.3, RP11-231C14.6, CDR1, PRICKLE2, TAF1, PPP1R2P4, ZRANB1, CEACAM20, RPL23AP11, TRBV27, KRT18P60, RP11-574E24.3, UBE2Q2P6, RP11-342A23.1, MGAM2,
GANC, CTD-2547E10.6, DEFB109A, ATF7, RSU1P3, RP11-1221G12.2, RP11-98L12.2, OR7E101P, RP11-274B21.13, RP13-228J13.10, FILIP1, UHRF2P1, LMAN1L, RP11-192N10.2, OR7E13P, TTBK2, RP11-454P7.3, CTD-2207L17.1, OR5BT1P, R3HDM2, CD99P1, MS4A15, IFITM4P, TSSK1B, MYL9,
RP13-33H18.1, LMOD1, CREB1, UBE2L4, AP005242.1, AC090774.2, ANKRD20A18P, FGF10, DEFB109B, ZNF512, TRGV5, RP11-404P21.9, VIPR2, INHCAP, CACNB2, CDX1, NBPF5P, NPIPB1P, ADAM20P1, RP11-179A10.3, RP11-686G8.1, RBMY2AP, AL135791.1, RP11-353N4.5, BLID,
RP11-672F9.1, ITLN2, GPR65, CTC-295J13.3, NCKAP1L, SRD5A2, GPR79P, ANOS2P, GBGT1, HCG22, RP11-481L19.3, BMS1P4, BMS1P3, ZFP90, AC005779.2, RPL23AP64, RP11-506K19.1, HTR2A, RP1-37E16.12, CSPG4, RP11-401E9.3, CC2D2B, RP11-91K8.4, RP11-613H2.1, FAM90A2P,
HMCN2, RP11-303G3.6, AF011889.5, KCNIP2, RP11-23J18.1, RP4-809F18.1, HSFY2, CPLX3, SYNM, PZP2P, SIGLEC14, KRTAP5-10, RP11-529I21.2, PARP4P3, EIF4ENIF1, RP11-231I13.2, UBE2Q2P11, PTEN, KRT8P47, ACSM4, NUP210P3, SEMG1, TRAJ53, GOLGA2P2Y, RBMY2BP,
RP11-885B4.2, RP11-55J15.2, MBL3P, RBMY2CP, RBMY2DP, TRGV2, DES, AC131097.4, MRPL35P2, RAB28P5, IL21, RP11-472I20.5, RP11-478C6.2, OR52H2P, RPL7P52, TDH, SUGT1P3, ARSLP1, RP11-844P9.2, ATP8A2P1, CSNK1G1, DEFB131A, SLC39A12, RFPL1, TSLP,
RP11-145E5.5, ILK, HCG27, NBPF1, TRDC, RP11-98L5.5, RP11-382B18.5, IDS, PHF24, RP11-12A20.11, RBMY2NP, OR8B1P, SERPINA15P, USP3, ENPP7P1, PARGP1, RPL23AP34, RP11-295P9.13, RP11-403P17.5, ZFP92, GOLGA8M, RPSAP41, CSAG2, OR8B6P, SPTLC1P1,
RP11-212D3.2, OR5BK1P, RP11-848G14.2, FAM238A, RP11-632K20.2, SMIM35, PFN1P4, PFN1P6, CIDEC, ZNF550, RP4-777O23.3, PODN, CSPG4P13, RP11-402G3.3, HMBOX1, STARD5, TAOK1, RP11-402G3.5, RP11-330M2.4, CTC-250P20.2, ANTXRLP1, ZPR1P1, AC129778.2, OR2C3, AC007875.2,
MALRD1, TIRAP, OR8B10P, ADGRG3, HMGN2P20, SASH3, ZNF267, TRAV8-3, FAM74A3, IDSP1, AF001550.9, RPL23AP53, CICP4, PTMAP4, RBM4B, HEATR4, RP11-903H12.5, RP11-74M13.6, MYOT, RP11-529H20.3, ZNF705A, ZNF154, RP1-302G2.5, EIF2AK3, PPP1R2P1,
MRPL35P3, LDHAL6B, AP000925.2, ZBTB32, MICE, AC016991.1, SPDYE18, ZC3H12B, DCP1A, RP11-123K3.4, LINC00674, ZNF337, RP11-481L19.2, LRRC37A15P, AC092835.2, RP11-77K12.5, PABPC1P4, CCL27, SIGLEC16, ENPP7P4, RP11-69H7.2, HMGN2P19, MOSMO, RPL13P6, RTP1,
LGALS9DP, OR8A3P, RP11-1277A3.2, TPTEP1, CTTNBP2NL, CTD-2313N18.7, STEAP4, AC243587.1, HMGN2P5, TRIOBP, CEP164P1, OR5E1P, DRC11L, TBC1D26, ULK4P1, EEF1DP7, SLC16A6, C3orf86P, CCDC192, GPR146, ULK4P2, RP11-756A22.7, CSPG4P11, SIGLEC22P, TMEM247
